# stomach cancer (part 4 of 4)

Organism: Homo sapiens
Source: Rat Genome Database disease ontology annotations
Evidence codes: HDA high-throughput direct assay; HEP high-throughput expression pattern; IAGP association of genotype and phenotype; IDA direct assay; IEP expression pattern; IGI genetic interaction; IMP mutant phenotype; ISO sequence orthology; ISS sequence or structural similarity

A gastrointestinal system cancer that is located in the stomach.

Genes annotated directly: IAGP from ClinVar, continued:
OCEL1, NUDT22, GNPDA2, ACO1, CORO1B, NOL12, PITPNM1, HIVEP3, LONP1, HPD, TMEM9B, MTFMT, ZNF512, WBP2, CREB3L4, ABCB5, FES, FRMD4A, KTN1, PSMB2, DOCK2, CFAP144, PRPS1, TJAP1, RPP30,
GUSB, ZEB1, PDCD7, CAST, MTG1, MED22, IDH1, NELL1, RSBN1, RBM28, SLC35F1, SORL1, PXK, THOC5, GMDS, AHNAK2, ACTR6, INSC, UNK, RABGAP1L, NDRG2, APC2, PLCXD1, UBAP2L, TRAM1,
PIP5K1C, CMC1, ACAP3, MIDN, SEMA6B, DDX39A, ERP44, DDHD1, SLC27A3, HAVCR1, CPSF7, MRPL13, UBN2, RPL37A, TRAPPC6B, RIMOC1, AKNA, FANK1, CENPI, KCNU1, RPUSD3, GRM8, ATP8B2, SSC5D, CSTL1,
PGM3, VWA7, GOSR1, CASKIN1, MIA, COL13A1, NAA40, SEC23IP, EIF2S3, EIF6, SH2D2A, ATP11C, ISL2, PANK2, GMPPB, BECN1, CRELD2, MRPL28, COG6, ATF7IP, RAP1A, STRN3, TNIP3, GP2, ATG4C,
RPL14, TAF8, GFUS, BTN2A1, RBBP5, SIPA1L3, EDARADD, MPP3, PGM2L1, WIZ, SEC31B, ACSM6, ZNF554, DBNL, DNAJC5G, WASHC5, SRSF7, ATP5PO, CYP2F1, ATP6V0A1, ERCC6L2, SHF, NOC4L, GABRB1, VEGFB,
NRBP1, PTPN7, HERC2, ANXA2, UBA7, TRIP10, GTF3C5, TPX2, TENT2, RP9, GOLGA3, NUDT8, SIDT1, CUL9, PRDM1, FH, SLC44A5, GPR35, RPL22, PALMD, PLEKHM2, TRPM1, CENPE, LRRCC1, ACSM5,
NAA25, TXLNA, LRPAP1, GLCCI1, DUSP10, TECPR2, SIRPB1, COTL1, EPCIP, EPB41L4A, NAPG, ARL6IP4, LRRK1, ATP13A3, RPS18, UBE2S, SEC14L1, EEFSEC, CCDC191, VIT, LNX1, PWWP3A, SERPINA10, LEPR, PPP1R21,
FGL1, ENPP2, TNS1, PACSIN3, DIAPH2, LRP3, PDCD6IP, ZNF219, PNPT1, BRD4, OSBPL1A, EFHB, ZNF587B, ABLIM3, U2AF1, ATG16L1, PSPH, LRRC58, USP7, ZMYND8, KIF13B, UBR2, RUFY2, TMX1, CSTPP1,
HAP1, SNAPC1, MAPKAPK5, CNTN4, PTPRG, KIAA1755, SF1, DLX3, RHOT1, ADGRG5, DNASE1L1, CABIN1, LTAP1, MS4A14, PPP4R3A, KIF27, ADRA1A, STAG3, SPC24, CYP2A6, UGT2B10, UPP1, CDHR4, CMIP, MTCH1,
RC3H1, MRPS31, PLXNA1, HAT1, MED13L, SCNN1D, SLMAP, ATP5PB, DDX31, SDAD1, PPIL2, ARHGEF10, ZCCHC8, EWSR1, SYNCRIP, PDE11A, NOL11, ASB6, UNC119, RASGRF2, ZDHHC5, CD22, CHLSN, ARAP2, PPFIBP2,
OBP2B, NSUN6, BLVRA, FLII, C6orf62, NCR3, PLXNB3, SLC29A1, SLC15A4, QDPR, PIGV, RASEF, OSBPL3, SCIN, CYP2B6, ABHD2, DYNC1LI1, CEP104, EML5, GGA3, ZNF699, KMT5B, LIFR, MYADML2, DIS3,
IPO8, SIGLEC5, ALPK1, NRAS, SEC22A, PKD2, HSP90B1, LONRF2, DMBT1, STAM2, BID, PACSIN1, GSK3B, SBNO1, SEMA5A, VSX1, SEMA3B, CCDC7, ZC3HAV1, POLD1, SKIL, PLPPR1, DRC5, PHF8, PATL1,
RAB37, TMC5, QTGAL, SMG6, RAD17, SP140L, CAMK2D, TMEM68, YTHDC1, LMO4, DTX1, CLSTN3, HEXIM2, POLRMT, SLC8A2, ADGRE3, MARK3, ADGRL4, MGAT4A, MKNK2, PPARG, AZIN2, ILF3, COL21A1, PRAMEF2,
EML3, SRD5A1, CCDC40, MTREX, APAF1, PLS3, MAK16, HAPLN3, UBE2U, PITRM1, CNRIP1, CYP27A1, MEP1A, GAD2, TCEAL7, VDAC3, DLG3, RABEP1, CXCL16, GNAQ, DMGDH, ALG10, PTP4A2, ESRRG, TRMT1L,
KANK2, MMP2, OPA1, ZNF195, OSTF1, CILK1, TAMM41, CLPB, MPI, KCTD16, EIF4G1, PTPN5, CAB39L, MYO1E, BCAP31, IKBKB, DNAI3, EPHX2, EMC3, APBA3, UXS1, ZNF711, KIF23, PYHIN1, WNT11,
NAPEPLD, SCFD1, FGF2, RSRC1, NLN, PRPS2, SRRM3, EFNA1, USP30, WASL, MRRF, CYP7A1, CASTOR1, C4orf33, OGFOD3, CHFR, FBXO4, BMP8B, TARDBP, HCFC1R1, MAP1LC3B, ZC3H3, CYP2C18, CBY1, ABCA1,
LY6H, CNGB1, BRPF1, TMEM182, PKIB, SENP1, PLD3, RALGPS1, MTA1, APOL2, LVRN, EIF5B, CREB3L3, PGLYRP1, ADGRD1, KGD4, TIA1, VWA8, C21orf58, TMEM245, SH3GL1, PRELID1, ARSJ, BSG, OTOGL,
FBXL3, PTGIS, MCAM, RAD54B, URB1, H2AZ2, ZFAND6, LINS1, CPB1, MUC2, IL17RC, MFAP5, MEIS2, TRMT10A, MMD, SAXO6, SLC16A9, NAPB, UFL1, EEF2K, PROM1, SLC30A5, PPP2R1A, CREBBP, NLRP8,
PARP14, ANKRD55, CIMIP2C, LIG3, SLC75A1, MAPK8, BSPRY, SPINK8, ACSL6, VNN2, MBTD1, MUC4, MBLAC2, KLF3, RAP1GDS1, PIGS, TMEM181, AMD1, NCOA6, FOLR3, PPA2, IPO7, SMTNL2, SLC27A2, USB1,
ELP4, ZNF454, SEC23B, TM4SF4, AKR1E2, SFXN4, NELL2, SMARCD2, MCF2L, MRPL19, EPB41L5, TMEM143, ODC1, KCNH5, SEMA3F, RAB31, GOLGA4, FRA10AC1, LRCH4, PTPN6, BTBD9, BRPF3, KDM3A, CDC25B, AGPAT3,
GNG8, RIPK3, SETD1A, RPS3, CCZ1B, EIF2B4, ABITRAM, PPP4R2, TASOR2, GPS1, THBS1, PHYHD1, WWP2, MEIS3, NPFFR1, CXCL12, SEPHS1, ACBD6, CTSK, FLYWCH1, ACTR10, PWP2, TMEM145, LINC00842, SCAMP4,
ERGIC1, KRT24, NFIX, NUP210L, PTPN3, CCDC116, L1TD1, ZNF41, GNAI3, NR2F2, CDK5RAP1, TTC3, SLC6A16, GPHN, METTL5, WIPI2, CACUL1, GINM1, EFR3A, PIGR, PDCD4, DVL2, SAP18, FNIP2, FERMT2,
PLS1, UNC93B1, ALDH1A2, TEDC1, ZC3H14, RHBG, SPATA25, RAB3GAP2, TMEM71, KIF21B, MBTPS1, WNT5B, RALGAPA2, CHN1, PTPRD, IFI27L2, AKR1A1, TOX3, XCL2, ELP6, RRM2, MYO16, MAN2A2, SLC12A6, DNAH3,
SLC7A9, ABCA6, CAPN11, GNL3, DQX1, SPATS2L, KASH5, MYO1D, RASSF7, PVR, EFS, DGKQ, DPY19L3, TDO2, EPB41L2, LRPPRC, DARS2, GSTA1, KCNH3, IL20RA, HYDIN, NIN, PRPF39, SBK2, MICAL3,
MTHFSD, WTIP, LRRC46, RNF182, PKP4, DYNLRB1, DNAAF8, SF3B4, ZNF469, SAR1B, QNG1, BDH1, CCDC43, TMEM225, ACSS2, PKN3, AKNAD1, DNM1L, TNN, SNX27, UBA2, C2CD2L, RAPGEF6, CAND2, AOX1,
TAOK2, REG1A, TRHDE, YKT6, PA2G4, THAP3, CRHR2, TEX261, PDK2, GPATCH1, ATP8B4, RUSC2, ADAM8, ST8SIA4, GTPBP2, SARS1, BRSK2, TMEM31, PAX5, C11orf21, MPHOSPH6, AREL1, SEC24A, NCKAP1, DLG2,
BDP1, MZT1, CHCHD3, ACBD3, BTNL9, ABCB4, METAP1D, MEGF10, ACYP2, CEP135, CLDN15, MAGI1, BCR, RPS6KB2, PTCHD3, HOXA1, HDAC11, ZNF592, CKAP5, TESMIN, GTF3A, SLC67A1, ITGB8, NFE2L2, FAF1,
RABL6, KLHL35, CADM2, NRXN3, PIEZO2, OSMR, RCN2, EPM2A, CENPF, ESYT2, DCAF6, JAML, ILRUN, RPL27A, ZSWIM8, CCDC28A, MS4A4A, SPECC1, TAF4B, CUL4B, SUPT20H, TPM4, RAB13, SMAP2, STX18,
MAP6, TRAPPC8, KALRN, HERC3, CLEC4E, DZANK1, TMEM156, CBFB, PPP3CC, ADH5, PROS1, PRPF40A, MYH15, TIMCC, DENND4C, CEP85, PAPOLA, PDE1B, TUBA1C, DSC3, LBR, PPM1B, PYGL, YEATS2, DDX54,
SEPTIN2, TMEM161B, HELZ, KIAA1328, CCT4, MYL2, MEP1B, THOC1, VPS13D, SAMM50, MYLK4, ELOVL1, MRPL50, CXADR, SYN3, TOM1L1, PAXIP1, CWC25, LETMD1, POLR3B, ZC2HC1C, FAM120A, TMEM254, CREB1, ARRDC4,
CDC42SE1, IGF2BP3, NOP9, RRBP1, PCF11, DOK2, USP6NL, KCNH4, ANAPC1, MTM1, CWH43, IFT81, CIAO2A, ATP5F1A, PRKCB, GPRC5A, YIF1A, RNF7, LARP1, AMPH, HPF1, EDC4, CBX2, CPVL, C1orf50,
TRIM45, CLCN7, GEMIN5, SIK1, DSTYK, GRIP2, SLC9B1, SKIC3, TGDS, EIF3L, DPF1, TBC1D13, APRG1, AP2M1, CEP192, RHOC, TARBP2, SYT15, AZI2, RPTOR, RELT, PDK3, DCUN1D5, PHC2, ORC2,
GPN2, HMGB1, N4BP1, GRWD1, SSUH2, DNAH2, ITGB2, UAP1, UCHL1, ZNF280C, PPP4C, TSTD1, ZDHHC18, ZKSCAN1, HPN-AS1, COX7A2L, DCBLD1, CNTNAP3, AKAP9, ASGR1, NKRF, AHNAK, CAMK4, DLX5, SERPINI1,
PPRC1, TATDN1, TMEM62, HIP1R, RPN1, ABCA3, KCND3, MED24, ADAMTS7, LGR6, SLC2A10, ZNF667, PPP1R9A, DENND2B, IHH, TCF7L1, LMNTD2, CDYL, RPS21, STK10, SLFN13, EIF4ENIF1, ZNF491, GRHL2, ARMC8,
MYH9, SIK3, WDFY3, ACACB, NAMPT, NUP133, SLC9A4, PLPPR4, CD70, FARSB, ECE1, TAF5, GOLM2, FOS, SYNDIG1L, CAPS, ADAM17, FARSA, ASPNAT, FAM234A, PLCH1, TNFRSF14, CYP51A1, UBE2I, GBX2,
TCF7, DHX40, DOCK10, ATP9B, SERPINC1, NLE1, SLC12A7, NPM2, CFAP410, PYROXD2, ZDHHC15, HCN2, FOCAD, MAP3K15, DNAJC11, MACROD2, PLCG1, FNDC1, ADAMTS16, IL16, MED17, RCE1, XKR9, ZNF394, GRIA1,
DOK6, DRICH1, ARL8B, GAL, CCDC15, NOM1, CHTF18, UGCG, PILRA, AFMID, DCAF7, ZBTB11, GOLGA2, H2BC5, PLBD2, ZNF611, NECAP2, NLRC5, LIPG, WDR75, MORF4L1, INO80C, DZIP1, CANX, GID8,
SRSF6, LAMP5, ELF2, TBC1D23, RAD21, MAPK11, STK33, LRIG1, TEAD4, PDE6D, SPPL2A, NUDT12, GLTPD2, ITPKB, QTRT2, DHX58, APBB1IP, SUMF1, ZNF821, DHX38, SPAG5, TPH2, EEPD1, BRAP, FOXJ3,
CEP95, ERG28, COL6A6, SERINC2, PPEF2, RNF8, GALNT10, TCTA, ITGA11, PIDD1, PAN2, TCERG1L, TMEM216, HHAT, SLAIN2, VSIG10, UBR3, PIK3C2G, PIGF, DHX32, PLIN2, SPINK5, KRT3, HERPUD1, MIGA1,
USF3, TASOR, KAT6B, XRCC5, ORM2, EIF4E, SRD5A3, TESK1, CNTN3, DGKG, NLRP3, UBE2D2, ATP7B, PLEKHG2, NOS2, DBF4, NSFL1C, OIT3, ACTL6A, DNAJB14, BRMS1, JARID2, DEPTOR, CFAP36, BCKDHB,
WNT5A, SYK, PAQR5, MYH14, KLF12, BMP4, ZNF189, KCNH8, ACTN1, ZNF44, B3GLCT, CNTNAP2, GTF3C1, SLC22A2, CCDC66, UHRF1, ASAP1, PSMB10, BTBD7, KIAA1217, ANGEL2, HHIP, SLC30A9, NUP188, ACVR1C,
BATF2, METTL21C, SKA3, CEP70, SF3B2, ALG1L2, TBC1D2, NME8, CATSPERE, DCDC2B, ATP1A2, SLC9A9, PDE4DIP, UBE2D4, COL6A1, AZGP1, DAB1, SGMS1, UPK1B, PLRG1, TMEM147, KIFC3, ADAMTS13, GPT, SCAF11,
EIF5A, DEAF1, BAZ1A, MYCT1, PTPA, SPATA13, THSD7B, CPXM2, TIMELESS, UBTD2, ARHGEF19, HARS1, SYNPO, MBNL1, CD83, OXSM, PLAAT4, VEZF1, FAM110A, DCP1B, PHACTR3, HECW1, PLA2G4D, FOXP2, KIF12,
KYNU, HSPA13, PLXNC1, CBL, PLEKHG4, RGMB, ZNF502, IGFBP5, CCNB3, FBXO43, PTPN14, GBP1, XRCC3, USP40, ADCK1, CIC, CPNE9, UHRF2, RANBP10, SUZ12, C1S, TRDN, GRAP2, ITIH2, HSD17B14,
LNX2, CMTM4, PPP1R13L, EPS8L3, LONRF3, NAPA, SRPRA, KRT18, C16orf46, TSPAN4, CD99L2, PSD, AC097374.1, PRTFDC1, RAD51B, SEMA6D, SAP130, TLE5, DGKA, CLNK, TNNT2, DEFB118, FBXO33, TBX2, MYBL2,
RBM33, CYFIP2, ERGIC2, ZMYND11, DOCK11, SLC24A3, MAP2K5, TMEM63B, METTL27, TUT7, REL, SLC35B1, KLK15, LGR4, UGGT2, PDCD5, PMP22, IDH3A, MAP3K19, ETNK1, TGFB3, MTSS2, TP53BP2, KSR2, CES4A,
SDK1, FAF2, ATAD3B, TMEM215, ZNF395, FAAP20, DNAH8, PSMD11, TMTC3, AR, SPAG9, POSTN, RRP12, OSBPL8, CD46, MYO15A, TGIF1, TMEM168, COQ8A, EREG, L3MBTL4, PRSS16, MACF1, CELF2, GRK2,
AP1M2, FIBCD1, RPS7, SAAL1, KPNA2, FBXL5, PBX2, ANXA10, GPR153, ARPC2, ADAP1, CNNM1, GAPDH, ASXL2, ITGAV, KDM5D, SNX7, MROH5, NOP2, MPHOSPH10, C19orf53, FAM131A, ANKZF1, NUDT9, DNMBP,
ZZZ3, CSNK1A1, DCAF5, SLCO6A1, ARHGAP36, CTSW, ZNF628, ARFGEF2, EZH1, SCEL, DAZL, PBLD, LEO1, GOLGB1, RPUSD1, TMEM87B, PTCD3, DTX4, RNF146, PAFAH1B1, SYNRG, EPHA10, MKS1, SSX2IP, SPOPL,
PRKCH, NID2, KIR2DL1, PHKA1, RFT1, GAD1, DUS1L, ULK2, FBXW8, IL36R, PLA2G3, RAB40C, NUDT2, RALGDS, RGS10, HK2, ERBB3, NUP98, NEMF, GLT8D1, DVL3, PTPRF, TTK, TBC1D1, MYOM3,
DHRS3, SF3A2, ACSS3, TMEM8B, XPO7, CCDC6, RPL7L1, SLC25A10, STKLD1, LCN12, ARHGAP26, GNL1, STIL, FDXR, RIC1, DELE1, CEP170B, FRY, PPIP5K2, DCAF13, SAXO5, TC2N, HABP4, EXOG, ANAPC5,
TYK2, C2orf42, CACNB3, TRPA1, MAPK14, NXPE3, C14orf132, ANKRD13A, SCRIB, SMC5, RECK, FAM131B, SLC7A6, AACS, TGM5, AKAP12, BLTP2, TMTC2, MAPK7, SPIDR, DNAH6, SECISBP2L, AAGAB, CCDC61, IL17RA,
HTR2A, EP400, POLR1A, TRMU, NYAP2, CCDC172, MDGA2, GALNT6, SPEF2, AFTPH, EIF2B1, HDLBP, PELP1, GZMH, INPP5F, RECQL5, PRKRA, RFXANK, CTLA4, AVL9, C20orf96, BABAM1, TEC, GSTM3, ITM2C,
LRIG3, ZC3H18, IQGAP1, VSTM1, PIWIL1, COL4A5, SLC9C1, PLAGL1, THOP1, MINK1, FTL, LAMC2, CCSER2, NKPD1, LLGL2, ZFC3H1, PCGF6, ARHGAP23, EPHA2, THYN1, PBRM1, BICD1, CDK2AP1, GABBR1, MRPL52,
PCNX4, PGK1, HEATR1, EEA1, GSDMB, BASP1, CAPNS1, GPN1, ATXN10, TENM2, HSF4, NCAPG, TUFT1, CGN, TOMM70, ZNF440, EIF4G2, ARHGAP28, FAM20B, ZNF483, SMARCAL1, EMC4, SUGP1, TRIM65, TSTD2,
AGTRAP, STRIP1, RPL12, CSGALNACT1, TRMT10B, SNRNP70, A1CF, DENND1A, ESF1, UACA, LDHD, CACNA1H, HNRNPL, AHCY, CDK16, HEMK1, HSP90AB1, GNPNAT1, RBM46, RHOT2, TNFRSF10D, TAB2, OLFM3, CEP57, BIN1,
NCBP1, RPS27, POFUT2, PPP3CA, TMPRSS11A, KIAA1191, NSMAF, FAM193B, ZSCAN20, KIN, TRAF3, CTTN, KCNMA1, MFN1, IREB2, RFC5, NOXA1, DMAC2L, HIBADH, ECH1, POGLUT3, RRP15, ZHX3, ITK, IL11RA,
MYO18B, OTULIN, RANBP2, ROR1, RANGAP1, COG1, DGCR8, LAPTM4B, KDELR3, LOXL2, AGFG2, PIK3R4, AIFM3, WWP1, OVCH1, MUL1, DNLZ, PTAR1, USP36, EPHB3, CFI, ATG7, MYOF, L1CAM, CFAP77,
RPS5, PRELID2, UVRAG, TLK1, RDX, VIRMA, RXRA, PFAS, CCNB2, MSX2, MYOZ2, VPS8, USF1, INTS14, CD1A, R3HDM4, KATNAL2, RFX2, CUTA, PNPLA7, MSI2, KIF17, TEKT5, SIPA1L2, DLG1,
USPL1, CRTAC1, SMLR1, SPAG17, ADAM10, CFAP47, SAMD4A, MRPS10, ELMOD1, NACA, SPAG1, IKBKE, LILRB1, TRIO, SLC12A1, LRRC34, ZNF846, CTNNBL1, ACOXL, ESPNL, TRIM69, LEMD3, HK3, AGTPBP1, WDFY1,
METAP2, USP54, CHODL, ABCC3, ARHGEF28, BPHL, COPRS, L3MBTL3, CAPN10, MTMR10, BCHE, POLR1C, ALG1, FANCD2, EXOC6, HDAC4, FBH1, PDAP1, STPG2, ADAM18, SLC16A1, CHAF1B, EIF3G, CDKL1, TTC39A,
PNPLA4, GPR162, ME1, NELFB, ZBTB21, UBXN6, NAGPA, ARV1, MSH4, RARS1, RAB5A, RAB5C, VIPR1, TMEM50A, BLMH, SAFB2, PXYLP1, TRIM37, PTPRK, LILRB4, AKT1S1, NBPF1, NEU1, MRE11, APEH,
UGP2, FBXO27, EOLA2, KRT6C, CEP43, ABCD3, IL2RA, GLOD4, CASP5, INO80E, ZNF331, PAQR8, NUDT18, DIAPH3, TLE2, CSF3R, CACNB1, SAXO4, AFDN, EIPR1, GLG1, BOD1L1, NOTCH3, SLC9A1, TBC1D9B,
DNM2, PTPRS, SPACA3, FAM241A, ANO6, DIS3L, PTMA, HMBS, RNF31, CYTH3, CYP2A7, SMC3, LIN7C, UBR1, OAS3, EPHA1, MICB, TNK2, MCF2L2, PTGFRN, MSLN, PLEKHG6, SPTBN5, LITAF, DCHS2,
EFTUD2, CADM3, RTBDN, AGBL5, SH2D5, TFDP1, WAPL, SARS2, DLC1, ZNF239, EPS15, NFX1, LLPH, SRRM1, RPF1, SERGEF, IFT88, IFT54, SLC37A1, PGGT1B, PSMB1, LMO7, EXOC4, PSEN2, ICE1,
RPUSD4, BCCIP, INTS10, INTS15, ZNF100, DLGAP5, RGS1, WDR25, MRPL23, SUV39H1, ADAMTS8, RHBDD2, PRDX2, BRAF, TMEM14B, BTNL8, SF3B3, BEGAIN, AGGF1, DHTKD1, TM9SF2, TPTE2, RUSF1, NUPR1, PLA1A,
AGAP5, EXOC1, CD55, ITIH3, ACY3, AURKA, PPM1G, ANLN, NAV3, ZC3H7A, EIF2B5, ZDHHC19, VWA5B2, MAN2B1, LIPH, PITPNM2, PLOD3, BAZ1B, SLC6A12, HP1BP3, TAF9B, NSDHL, PAIP1, EPB41L3, GAST,
VARS2, PRSS12, PAK4, PTPN2, ENO1, ANKS1B, PRKAA1, TFAP2A, GUCA1C, IQCE, PLXNA4, ENPP6, DPYSL5, FBXO3, CYTIP, RABIF, STAB2, TMEM160, MIA3, HDAC10, PLSCR5, ZNF85, LIN7B, PTDSS1, UPF2,
EPN3, TNRC18, ADCY5, GSDMD, ULK4, TBC1D16, AXIN1, TUBD1, MYO1F, ISOC2, CDC37, MAPK1, VWA5A, WDR24, HEATR3, CHID1, SLC26A9, ZNF585A, DDX56, ADAMTS17, ESM1, ST14, ACAT1, PLAA, TASP1,
ROS1, FKBP9, THOC6, IL12RB1, NAA16, TNKS2, TARS3, ZNF7, RAPGEF3, ENTR1, ATP6V0A2, SAMD8, CELSR3, ATAD1, ROM1, ATP6V1A, ANKRD27, SPTLC1, CDKN1A, PRDX4, AC138649.1, FGD6, CKB, MAP1B, CASC3,
GALM, ANO1, STXBP2, LIN9, SLC67A2, ATP6V1H, INTS1, NUDT5, ALDH3A1, PHF23, COL3A1, TCP11L2, ORM1, TOX4, TGFBRAP1, PACSIN2, SLCO4C1, TNRC6B, MIA2, ITFG1, SLC27A1, FANCL, MUSK, URB2, CBLL1,
HLA-DRB5, GMFB, METTL16, MAP3K13, PSMC3, AHCYL2, RNPEPL1, MFF, TOPBP1, DOK4, NEMP2, MAPKAP1, YTHDC2, GLCE, AGK, COPS4, RFC2, ZNF527, CWC15, MAEL, PM20D2, C11orf65, MYO1C, NRG1, CCDC178,
RSU1, FNBP4, EPSTI1, POU2F1, DCST1, METAP1, KIRREL2, NFE2L1, CSRNP2, NDUFS3, KEL, BNIP1, IFT43, HNRNPC, ECPAS, BCL11B, CFAP43, C1D, PC, INAVA, PARVG, AHSA1, SNORC, HSPA5, ZDHHC14,
GTF2IRD1, DNAAF5, SORCS2, MYO1B, DRC9, HEATR6, HERC1, UBE2C, TIMMDC1, SLC36A3, RNASE11, ANXA9, PSORS1C3, SHMT2, ZNF341, INTS3, MSH3, DENND1C, FAR2, FSAF1, WDR72, ZNF449, PXN, SVEP1, RFX5,
SEC61B, BCAS1, ACTMAP, DYNC1I2, DMD, KLF11, TPM2, PTGR2, ADGRG1, TONSL, CRTC1, MBOAT2, HK1, CANT1, PPFIA2, NSUN4, WDR38, NUP42, LRRC40, FDXACB1, GSN, DDX27, METTL17, ZBTB41, CLDN11,
PBX1, QARS1, BTBD16, MMP12, FTSJ3, ARMH1, TOMM40L, RHBDF1, LMBR1, LRRC41, FAS, USP9X, GRIA3, CD163, INTS12, MAU2, ANO2, DHX35, AP1S2, P2RX4, MSR1, VIL1, C1QTNF12, DNASE1, EXPH5,
IDE, CCAR1, NAF1, CACHD1, CALCOCO1, DOCK1, STK31, CSNK1G3, CDK17, CSE1L, BIRC6, ATP8B3, IFT140, ZFYVE1, TM9SF3, ROBO3, SLC22A3, KIAA0513, DYNLT3, ZDHHC13, NPAS1, LDHA, PSMA5, SLC34A3, MPHOSPH9,
ZDHHC12, STXBP1, ARID5A, MIB2, PRPF4, SMARCA2, DHX36, DIP2A, RSPH14, ZNF37A, ETS1, EBF2, ATP2A3, CCNT2, GARS1, VPS26C, HCG4, PTPRJ, UNC5CL, HTT, PPHLN1, RWDD1, CCT6A, ATPAF2, SH3BP5L,
ARFGEF3, PGLYRP4, ARAP1, ABCA9, LARS2, N4BP2L2, BRD3, DCP1A, KLHL24, P3H4, SMAD5, AOC2, CEP126, EIF2AK1, USP14, MTMR6, RPF2, PRMT2, NEURL4, DHX30, TAOK3, MIOS, ECI1, PARP15, DTNB,
TMEM70, NISCH, YJU2B, ATP10B, ANKRD24, SMPDL3A, ALOX5, C5orf63, UBAC2, SDC4, LDB3, CDK11B, BRI3, DEPDC1B, BAG1, HACD3, PRKDC, TESK2, NUP85, IGF2R, LYST, ARHGEF26, MAT1A, TUBGCP3, TSC22D3,
HLA-E, ACCS, ATPSCKMT, FBXO44, PDE3A, SLC39A11, MAN2A1, BTAF1, CCDC174, NOL6, PKN1, ATXN3, BEST2, CBLB, PIBF1, KIF6, TRANK1, VEZT, PRADC1, CCDC110, EMC1, UBL7, PAK2, CDT1, FRZB,
CCHCR1, SEMA7A, NCOR2, COPS5, CORO1C, PPP6R3, PAFAH2, YIF1B, COG2, ZNF578, WNK3, NLRP11, SMDT1, LRRN4CL, LARP4, COPS3, KLHL27, RHBDF2, DHCR7, TMEM176A, RBBP8, STX4, STK17A, NRBF2, HECTD4,
DIAPH1, DNMT3B, TSC1, SH2D3C, MLLT6, SLC7A11, DYM, SPAG16, RETREG2, UTP4, TRPM5, C7, C4orf51, PLEKHM1, ANO9, SLC40A1, LAMA3, POLR3D, RAD23A, COPB1, MCTS1, MUC1, M6PR, SHC1, VAX2,
DNAAF1, PDE8A, VAT1L, ASAP2, COASY, SYCP2, TKT, CACNG7, TBC1D22A, KLHDC2, LYZ, MAP3K21, ARIH2, FOXRED1, ENOX1, ZNF236, COL27A1, BMS1, GEMIN2, PRKACB, SAP30, L2HGDH, CCDC167, LRCH1, RBM45,
SERPINB8, SCML4, RSPO2, FBXO32, MCRS1, NAP1L1, CLIC2, YWHAQ, ZNF557, HLA-DQB1, PALS2, PLEC, NADSYN1, CUL1, ADD2, ARHGAP33, DNAAF9, IRAK1, NEK4, COPB2, ADCY8, CRISPLD2, EGFL6, FANCB, MOGAT1,
D21S2088E, HEPHL1, UBE2L3, BTN3A1, SNX2, BCORL1, COL1A2, PCIF1, PANK4, MICAL1, SGSM2, DDX60L, TRIM24, ABCC2, SLC66A3, COQ4, MGME1, MPIG6B, NADK, FANCA, HIPK2, ZBED8, MAP7, CYB5R3, ZNRF3,
SCYL1, HOXD13, NIBAN2, DROSHA, RHBDD3, RAPGEF2, PKNOX1, ARL5C, CDKL3, PHF20L1, NDUFV1, PDLIM1, NEK5, TMEM132D, SNTG2, AMPD1, RAPGEFL1, TBCK, STN1, CRMP1, PPL, FBN2, FADS3, RHOA, SMAGP,
C1orf105, GMCL1, REXO4, PLD4, NT5DC3, GLRX3, ISL1, ALS2, TOP3B, CDS1, KCTD17, ARMH3, SLIT2, RHPN2, HOMER2, PHTF2, DCTN2, NSD3, ELMO2, SIRT1, ARHGEF12, MRPL37, KMT2B, MCRIP2, TP53I13,
RACGAP1, ADCY1, LINC00944, ABCA13, GLMN, NT5C1A, PDZRN3, SLC41A2, PALD1, USP45, TSPOAP1, NOL8, RHBDL2, VOPP1, HSPBP1, NGLY1, DHX9, ZFP36L2, FAM219B, HSD17B4, SHTN1, EP300, NPAS2, WDSUB1, NEU3,
MARCO, TSPAN15, SSR2, GLI3, TATDN2, MYO1G, EIF3K, PIP4K2B, GPR142, LRP8, RPS9, PAFAH1B2, ZFR, SUPT5H, CCNE1, SDS, INPP5A, MSL1, ALDH2, EHF, KIF1A, FCGR3A, RBM3, FXR1, LRP2,
SHROOM2, CFHR2, PTCH2, CEMIP2, SHKBP1, ZNF415, AP1S1, ATP13A5, GRPEL1, GPNMB, THAP2, ATP5PF, SLC14A2, CSNK1G2, PER1, MSN, NUP107, CAMKK2, ZNF714, CDC20, TFAP2C, MPP1, YARS1, ANKRD52, CYREN,
COX7A2, CLASP1, PCSK6, PNMT, NIPAL3, DIS3L2, DOCK4, TMED2, FHOD3, MBOAT7, MAP9, BCAS3, ARMC1, CPEB1, TTC21A, FAM219A, GUF1, MARCHF7, ACAT2, ATG3, INO80, TXLNG, RAVER2, ARHGAP15, ADAMTS14,
AMOTL2, PRKCG, ZMYND15, RNMT, CORIN, MON1B, HORMAD2, LIPC, GGA1, MARS1, TBC1D31, ZNF574, ZNF587, CEP295, ZNF277, BICRA, GAA, PPARGC1B, GNAO1, CPNE4, SCYL3, RBM39, SNX4, KIF21A, TXNDC9,
VRK3, MCMBP, PLCB2, TMEM144, SLC38A6, SH3YL1, PKD1, ACTB, LINC02903, ZSWIM5, GRID2, SLCO2B1, RHPN1, ULK3, TRIM14, RRP8, SMYD3, VAPA, NCAM1, TRA2B, PPEF1, FMNL1, METTL14, HNRNPM, PLEKHA7,
SHCBP1L, CNOT8, RBM34, FAM135B, LDLR, TRAK1, RNPS1, BRD9, NME7, DPEP1, NR2C1, ADAM11, BCAS4, SYNGR4, BUB1, GON4L, MYNN, ATP13A4, TAFA2, PMS1, ATAD2B, CATSPER1, PSMD6-AS2, NAV2, COPG2,
ZDHHC4, CBFA2T2, PPP2CA, SRCAP, ECT2, VMP1, PUSL1, KIRREL3, ZZEF1, GABRP, CTBP2, PLD2, BAG6, MBD3, PKN2, CIRSR, BOLL, MPC1, DDX23, TMCO6, PCBP4, KCNMB3, MORC1, PLEKHA6, MIMS1,
LYPD4, IPO5, TNS3, SS18, ZCCHC4, PPP6R2, CCNE2, SACM1L, HIPK3, PYGO1, GNLY, DAB2, TM9SF1, PSMD12, TAF1B, NINL, TRUB1, KIF11, PADI4, CASZ1, ABLIM2, IARS2, DUSP7, LFNG, SACK1E,
SMG9, DCDC2, PLEKHN1, VAC14, CTIF, P4HA1, FAM81B, STEAP3, EARS2, PSMD13, PIKFYVE, WDR55, CATSPER2, POM121, HCST, IL40, AMER2, OGDHL, WFDC1, PODXL2, AMBP, PLXND1, MROH1, SEL1L, PPWD1,
TCF4, PLK4, IFT172, FAM221B, UBL3, ADARB2, PGAP2, SPOCD1, AFF3, IST1, WWOX, TDRD7, ENTPD7, GPATCH3, ZCCHC14, DYDC2, FBXO21, SERINC3, DCP2, SUGT1, NELFE, CD101, SLC4A5, PLEKHA8, TAPT1,
CNTROB, NAA20, RABGGTB, MPP4, CLSTN1, LPCAT2, ZFAT, SNX1, KCNV1, DEPDC1, NME6, PCM1, CNOT6, TPCN2, SLC49A3, ZFP64, CHI3L2, TTC21B, GOLGA8A, PLCE1, GATB, HDGF, CBR4, MSI1, AGR2,
LRP10, GPATCH2, CFAP251, CRY2, STX17, FBLN2, CXCL8, SPDYC, SLC26A8, SELENOI, LMBRD1, MED26, PFDN4, STAT2, IL15RA, ATXN1L, TREH, SLC12A9, CSPG5, MRPL55, CCN4, MYO18A, CYP2D6, TMEM98, RNH1,
RTKN, CDON, CPNE2, GSK3A, ZNF678, ZBP1, NUMA1, PRAG1, INCENP, TMEM120B, UNC5A, ATAD3A, PKD1L1, MED14, RAB1B, SPMIP3, GPC5, ODF2L, RRM1, PTPRU, RB1CC1, JAKMIP3, TXNRD2, WDR4, ADGRF5,
CCNL2, CCT7, ARAF, CCR8, ZNF430, POLE2, GOT1, DECR2, MORC4, GNAI1, TREML2, NTSR2, NAAA, RCL1, SELP, ARID4A, TBL3, MYO5B, FARP2, RPS6KA2, TMEM184A, RYBP, ZSCAN32, SMARCA4, ASB1,
STRAP, GRAMD1A, SPINK6, ADGRG7, PFKFB2, BAZ2B, PNLIPRP2, FLT4, ZNF200, SETDB1, ZBTB38, KLHL3, NEK10, DAZAP1, CAMSAP1, UBFD1, NOTCH4, UNC13D, SH3KBP1, MRPL39, HEBP2, ZFP41, RAP1GAP, AP3M2, ATXN2,
TMEM130, VARS1, ULBP3, KAT6A, NOS1AP, NRN1, MAD1L1, NFASC, NES, PAXBP1, METTL22, ANKIB1, FMN1, MATN1, FAM228A, KCNH6, HAPLN1, BMP2, MPV17, CCDC93, PES1, ZNF43, N4BP2, LINC00659, SHC2,
PEX13, IQGAP2, ZDHHC1, SLC60A1, TRAPPC10, SPX, OGFR, NUTM2D, BRD1, HCK, CFAP69, CLASRP, KHNYN, IQCB1, PARP8, CCDC146, LINC00840, YWHAE, KRT6B, DLST, DCAF17, KAT2A, INTS8, MCAT, MAPK13,
RPAP1, FLVCR1, FRMPD2, INCA1, LATS1, DNA2, OXA1L, SLC9A2, THNSL2, RAB11FIP1, RNGTT, ASCC3, COX5A, SGK1, YIPF4, GSTA3, APOBR, ETV2, UBE2Z, SHC3, KCNQ4, ANKRD30A, PER3, MND1, PLEKHS1,
IL2RG, PDLIM7, DYRK4, CHMP2A, EPHA6, RRAS2, CTSA, MYO1A, KCNH1, SIRT5, DCTN4, TXNRD1, SMTNL1, PPP1R36, TMEM87A, PHF14, SNRPB, CDR2, EMP3, MYL6, IL24, ANXA11, SLC35E3, UBXN4, UBXN10,
PREPL, ZXDC, RALGPS2, LZTS3, BCKDK, ZNF253, VCPIP1, PAK1IP1, BCL7A, PRKAB2, MPP7, C9orf43, INF2, CDC42BPB, MRPS21, PPIL4

Shown not to apply (5):
- GSTM1 : no association, IAGP PMID:12406553; IAGP PMID:24375038
- KDR : no association, IAGP PMID:30380970
- ERCC1 : no association, IAGP PMID:24793015
- MTHFR (methylenetetrahydrofolate reductase): no association, IAGP PMID:23183616; IAGP PMID:24615072
- IL6 : no association, IAGP PMID:28442395

Further genes annotated to more specific terms (24):
PSCA, HNRNPA0, SPARC, LOC130059290, STAT6, BIRC5, NAIP, APOC1, RNASET2, BCL2L10, STAT5A, BIRC7, KDM4A, APOC3, XIAP, ALB, GPX4, ALX4, AMIGO2, MIR20A, PMEPA1, RTEL1, MDC1, MMP1

Identifier: DOID:10534
Synonyms: cancer of stomach; gastric cancer; gastric cancers; stomach cancers
Parent terms: is a gastrointestinal system cancer; is a Stomach Neoplasms
Child terms with annotated genes: diffuse gastric cancer (6); cardia cancer (2); stomach carcinoma (93)
